tone
Homo sapiens, Harmonizome dataset GeneRIF Biological Term Annotations

Set type: biological term
Association: gene-biological term associations from literature-supported statements describing functions of genes
Measurement: association by literature curation

Genes (74):
- ACE (angiotensin I converting enzyme)
- ACE2 (angiotensin converting enzyme 2)
- ADRA1A (adrenoceptor alpha 1A)
- ADRB2 (adrenoceptor beta 2)
- ANO1 (anoctamin 1)
- APEX1 (apurinic/apyrimidinic endodeoxyribonuclease 1)
- ARHGAP42 (Rho GTPase activating protein 42)
- AVP (arginine vasopressin)
- CACNA1C (calcium voltage-gated channel subunit alpha1 C)
- CALCA (calcitonin related polypeptide alpha)
- CDH2 (cadherin 2)
- CELA1 (chymotrypsin like elastase 1)
- COMT (catechol-O-methyltransferase)
- CRP (C-reactive protein)
- CYBB (cytochrome b-245 beta chain)
- DBH (dopamine beta-hydroxylase)
- DRD2 (dopamine receptor D2)
- EDN1 (endothelin 1)
- EDNRA (endothelin receptor type A)
- EDNRB (endothelin receptor type B)
- EIF2AK1 (eukaryotic translation initiation factor 2 alpha kinase 1)
- ENG (endoglin)
- FTO (FTO alpha-ketoglutarate dependent dioxygenase)
- GH1 (growth hormone 1)
- GHRL (ghrelin and obestatin prepropeptide)
- GJB2 (gap junction protein beta 2)
- GPX4 (glutathione peroxidase 4)
- HIF1A (hypoxia inducible factor 1 subunit alpha)
- HMOX1 (heme oxygenase 1)
- HMOX2 (heme oxygenase 2)
- HSPG2 (heparan sulfate proteoglycan 2)
- HTR1A (5-hydroxytryptamine receptor 1A)
- KCNA5 (potassium voltage-gated channel subfamily A member 5)
- KCNJ2 (potassium inwardly rectifying channel subfamily J member 2)
- KCNJ5 (potassium inwardly rectifying channel subfamily J member 5)
- KCNK3 (potassium two pore domain channel subfamily K member 3)
- KCNK5 (potassium two pore domain channel subfamily K member 5)
- KLF2 (KLF transcription factor 2)
- LTBP2 (latent transforming growth factor beta binding protein 2)
- MAOA (monoamine oxidase A)
- NEWENTRY
- NOS1 (nitric oxide synthase 1)
- NOS2 (nitric oxide synthase 2)
- NOS3 (nitric oxide synthase 3)
- NPPC (natriuretic peptide C)
- PDYN (prodynorphin)
- PENK (proenkephalin)
- PPP1R12A (protein phosphatase 1 regulatory subunit 12A)
- PRCP (prolylcarboxypeptidase)
- PTEN (phosphatase and tensin homolog)
- PTGER1 (prostaglandin E receptor 1)
- PTGS1 (prostaglandin-endoperoxide synthase 1)
- PTGS2 (prostaglandin-endoperoxide synthase 2)
- RAP1B (RAP1B, member of RAS oncogene family)
- RGS2 (regulator of G protein signaling 2)
- RHOA (ras homolog family member A)
- ROCK1 (Rho associated coiled-coil containing protein kinase 1)
- ROCK2 (Rho associated coiled-coil containing protein kinase 2)
- SAT1 (spermidine/spermine N1-acetyltransferase 1)
- SLC6A3 (solute carrier family 6 member 3)
- SLC6A4 (solute carrier family 6 member 4)
- SNCA (synuclein alpha)
- SPHK1 (sphingosine kinase 1)
- SST (somatostatin)
- SSTR2 (somatostatin receptor 2)
- SSTR5 (somatostatin receptor 5)
- TAC3 (tachykinin precursor 3)
- TGFB1 (transforming growth factor beta 1)
- UCN (urocortin)
- UCN2 (urocortin 2)
- UCN3 (urocortin 3)
- UTS2 (urotensin 2)
- VEGFA (vascular endothelial growth factor A)
- WFS1 (wolframin ER transmembrane glycoprotein)
